Organism: Homo sapiens
Source: Alliance of Genome Resources disease annotations
Evidence codes: IAGP association of genotype and phenotype

Associated genes (1):
- SLC5A1 (solute carrier family 5 member 1): implicated, IAGP

Disease: glucose-galactose malabsorption
A glucose metabolism disease characterized by a defect in glucose and galactose transport across the intestinal brush border, resulting in neonatal onset of life-threatening watery diarrhea and dehydration, that has material basis in homozygous mutation in the SLC5A1 gene on chromosome 22q12.3.
Identifier: DOID:0070563
Synonyms: carbohydrate intolerance; complex carbohydrate intolerance; congenital glucose-galactose malabsorption; DIAR16; diarrhea 16; GGM
Parent terms: is a autosomal recessive disease; is a diarrhea; is a glucose metabolism disease; is a Malabsorption Syndromes
